Organism: Candida dubliniensis CD36
Source: Gene Ontology annotations
Aspect: molecular function
Evidence codes: IEA electronic annotation

Genes annotated directly: enables, IEA (4):
GLY1, FUM12, CD36_30270, FUM11

Further genes annotated to more specific terms (28):
HIS7 DQD1 CD36_27840 CD36_83680 GAD1 TRP3 PCK1 MVD CD36_40120 PDC12 ADE13 GAL102 CD36_62160 ACO2 PHHB CD36_10760 LYS4 CD36_53930 CD36_02770 PDC11 CD36_80590 RNY11 ILV3 CD36_87760 NTG1
RBT7 FAS1 FBA1

GO term: lyase activity
Catalysis of the cleavage of C-C, C-O, C-N and other bonds by other means than by hydrolysis or oxidation, or conversely adding a group to a double bond. They differ from other enzymes in that two substrates are involved in one reaction direction, but only one in the other direction. When acting on the single substrate, a molecule is eliminated and this generates either a new double bond or a new ring.
Identifier: GO:0016829
Parent terms: is a catalytic activity
Child terms with annotated genes: carbon-carbon lyase activity (11); carbon-oxygen lyase activity (12); carbon-nitrogen lyase activity (2); carbon-sulfur lyase activity (1); phosphorus-oxygen lyase activity (3)
